Compound: PD169466
Species: Homo sapiens
Database: Probes & Drugs

Targets (19):
- PSMB11 (proteasome subunit beta 11): biochemical pActivity 7.22
- PSMA4 (proteasome 20S subunit alpha 4): biochemical pActivity 7.22
- PSMA2 (proteasome 20S subunit alpha 2): biochemical pActivity 7.22
- PSMB1 (proteasome 20S subunit beta 1): biochemical pActivity 7.22
- PSMB5 (proteasome 20S subunit beta 5): biochemical pActivity 7.22
- PSMA6 (proteasome 20S subunit alpha 6): biochemical pActivity 7.22
- PSMB3 (proteasome 20S subunit beta 3): biochemical pActivity 7.22
- PSMA8 (proteasome 20S subunit alpha 8): biochemical pActivity 7.22
- PSMB9 (proteasome 20S subunit beta 9): biochemical pActivity 7.22
- PSMB10 (proteasome 20S subunit beta 10): biochemical pActivity 7.22
- PSMB2 (proteasome 20S subunit beta 2): covalent; biochemical pActivity 7.22
- PSMA7 (proteasome 20S subunit alpha 7): biochemical pActivity 7.22
- PSMB8 (proteasome 20S subunit beta 8): biochemical pActivity 7.22
- PSMA5 (proteasome 20S subunit alpha 5): biochemical pActivity 7.22
- PSMB4 (proteasome 20S subunit beta 4): biochemical pActivity 7.22
- PSMB6 (proteasome 20S subunit beta 6): biochemical pActivity 7.22
- PSMA1 (proteasome 20S subunit alpha 1): biochemical pActivity 7.22
- PSMA3 (proteasome 20S subunit alpha 3): biochemical pActivity 7.22
- PSMB7 (proteasome 20S subunit beta 7): biochemical pActivity 7.22
